Compound: PD185459
Species: Homo sapiens
Database: Probes & Drugs

Targets (7):
- RORC (RAR related orphan receptor C): biochemical pActivity 5.55
- MEN1 (menin 1): biochemical pActivity 4.6
- ALDH1A1 (aldehyde dehydrogenase 1 family member A1): biochemical pActivity 4.35
- STAT3 (signal transducer and activator of transcription 3): cellular pActivity 5.53
- KMT2A (lysine methyltransferase 2A): biochemical pActivity 4.45
- HTT (huntingtin): biochemical pActivity 5.55
- MAPT (microtubule associated protein tau): biochemical pActivity 4.85
